rno-miR-543-3p
Rattus norvegicus, miRDB v6.0

Method: targets predicted by MirTarget, scored from 50 to 100; a score above 80 is most likely real

Predicted targets, score 80 to 90 (71):
Acsm3 Adgrb3 Ankrd13c Api5 Arl5a Armc8 Atp10a B3galt5 Cask Cdh2 Cnot6l Crem Ctdspl Dhx15 Dock7 Drd1 Dync1li2 E2f7 Eif4a2 Eif5a2 Elovl2 Fam110c Fcho2 Fhip1b Fign
Fzd4 Gpbp1 Gpr155 Hspa12a Id4 Kat6a Kcnma1 Klhl5 Lrrcc1 Marchf6 Matr3 Mta1 Naa20 Npm1 Nr1d2 Nr3c1 Pak5 Pbsn Pcdh9 Pdap1 Pdp1 Per2 Pla2g4a Ppp3r1 Rab23
Rabgef1 Rbm47 Rhag Rhbdl2 Ripply3 Rnf138 Rnf2 Rnf7 Sel1l Sh3bgrl Sh3glb1 Slc7a11 Snx16 Spdl1 Tcerg1 Tek Tnpo1 Trim39 Usp33 Usp45 Zfp503

Predicted targets, score 90 to 100 (29):
Akap6 Bcar3 Bicd1 Birc6 Ccp110 Cdc40 Dclk1 Dlx1 Fam117a Gpcpd1 Il1a Katnbl1 Klf6 Lmo1 Mapk1 Metap1 Msl3 Pcsk5 Prtg Reck Serpinb5 Slc12a2 Sos1 Tmed7 Zbtb35
Zbtb43 Zfhx4 Zfp280d Zfp367
